Gene list: dbn1
Organism: Homo sapiens
Source: Harmonizome dataset GeneRIF Biological Term Annotations
Set type: biological term
Association: gene-biological term associations from literature-supported statements describing functions of genes
Measurement: association by literature curation
drebrin 1. The protein encoded by this gene is a cytoplasmic actin-binding protein thought to play a role in the process of neuronal growth. It is a member of the drebrin family of proteins that are developmentally regulated in the brain. A decrease in the amount of this protein in the brain has been implicated as a possible contributing factor in the pathogenesis of memory disturbance in Alzheimer's disease. At least two alternative splice variants encoding different protein isoforms have been described for this gene. [provided by RefSeq, Jul 2008] (NCBI Entrez Gene Database, 1627)

Genes (4):
SETMAR, HILPDA, SOX11, DBN1
